Disease: infantile parkinsonism-dystonia 2
Species: Mus musculus
Database: Alliance of Genome Resources disease annotations
Description: A movement disease characterized by parkinsonism, dystonia, poor fine motor skills, and autonomic dysfunction including abnormal sweating, cold extremities, and poor sleep that has material basis in homozygous mutation in the SLC18A2 gene on chromosome 10q25.3.
Identifier: DOID:0070490
Synonyms: brain dopamine-serotonin vesicular transport disease; brain monoamine vesicular transport disease; PKDYS2; SLC18A2-RELATED CONDITION
Parent terms: is a autosomal recessive disease; is a dopamine transporter deficiency syndrome
Evidence codes: IEA electronic annotation

Associated genes (1):
- Slc18a2 (solute carrier family 18 (vesicular monoamine), member 2): implicated via orthology, IEA based on SLC18A2 (Hsa)
